# sequestering of nodal from receptor via nodal binding (GO:0038101)

Organism: Homo sapiens
Source: miEAA, GO Annotations indirect mature

microRNAs (20):
- hsa-miR-1262
- hsa-miR-25-3p
- hsa-miR-32-5p
- hsa-miR-363-3p
- hsa-miR-367-3p
- hsa-miR-4325
- hsa-miR-4701-3p
- hsa-miR-508-5p
- hsa-miR-542-3p
- hsa-miR-6512-3p
- hsa-miR-661
- hsa-miR-6720-5p
- hsa-miR-6736-5p
- hsa-miR-6742-3p
- hsa-miR-6776-5p
- hsa-miR-6849-3p
- hsa-miR-766-3p
- hsa-miR-7703
- hsa-miR-92a-3p
- hsa-miR-92b-3p
